Organism: Homo sapiens
Source: DisGeNET, all sources
Class: Disease or Syndrome

Score below 0.1, mostly text-mined (12):
CAPN10, AR, CYP19A1, SHBG, CYP17A1, HSD17B2, IL6, POMC, SOS1, SRD5A1, SRD5A2, TNF

Disease: Idiopathic hirsutism
UMLS: C0342513
